microRNA set: cell migration (GO:0016477)
Species: Mus musculus
Database: miEAA, GO Annotations indirect mature

microRNAs (324):
mmu-miR-297b-3p, mmu-let-7c-5p, mmu-miR-344f-5p, mmu-miR-301a-3p, mmu-miR-1981-5p, mmu-miR-132-3p, mmu-miR-96-5p, mmu-miR-1946a, mmu-miR-484, mmu-miR-219a-5p, mmu-miR-350-3p, mmu-miR-882, mmu-miR-5114, mmu-miR-29b-1-5p, mmu-miR-30e-5p, mmu-miR-3470b, mmu-miR-1192, mmu-miR-677-5p, mmu-miR-101a-3p, mmu-miR-105, mmu-miR-218-5p, mmu-miR-18a-5p, mmu-miR-495-3p, mmu-miR-139-5p, mmu-miR-5127,
mmu-miR-1198-5p, mmu-miR-22-5p, mmu-miR-490-3p, mmu-miR-1946b, mmu-miR-329-3p, mmu-miR-466b-3p, mmu-miR-1964-5p, mmu-miR-503-5p, mmu-miR-466o-3p, mmu-miR-1968-5p, mmu-miR-34c-5p, mmu-miR-1958, mmu-miR-7650-3p, mmu-miR-23b-3p, mmu-miR-23a-3p, mmu-miR-294-3p, mmu-miR-425-5p, mmu-miR-466l-5p, mmu-miR-93-5p, mmu-miR-141-3p, mmu-miR-375-3p, mmu-miR-33-5p, mmu-miR-665-3p, mmu-miR-1191b-3p, mmu-miR-3102-5p,
mmu-miR-449b, mmu-miR-133a-3p, mmu-miR-295-3p, mmu-miR-212-3p, mmu-miR-429-3p, mmu-miR-1953, mmu-miR-302b-3p, mmu-miR-467f, mmu-miR-466a-5p, mmu-miR-874-3p, mmu-miR-669o-3p, mmu-miR-421-3p, mmu-miR-186-5p, mmu-miR-449c-5p, mmu-miR-3098-3p, mmu-miR-29b-3p, mmu-miR-3078-5p, mmu-miR-301b-3p, mmu-miR-669c-3p, mmu-miR-17-5p, mmu-miR-3079-5p, mmu-miR-200a-3p, mmu-miR-183-5p, mmu-miR-5135, mmu-let-7d-5p,
mmu-miR-326-3p, mmu-miR-9-5p, mmu-miR-1934-5p, mmu-miR-466m-3p, mmu-miR-291a-3p, mmu-miR-466p-5p, mmu-miR-3102-3p, mmu-miR-195a-5p, mmu-miR-669f-3p, mmu-miR-881-3p, mmu-miR-3074-1-3p, mmu-miR-1950, mmu-miR-5098, mmu-miR-669g, mmu-miR-340-5p, mmu-miR-669a-3-3p, mmu-miR-466i-5p, mmu-miR-466q, mmu-miR-20b-5p, mmu-miR-185-5p, mmu-miR-200c-5p, mmu-miR-20a-5p, mmu-miR-130b-3p, mmu-miR-3108-5p, mmu-miR-377-3p,
mmu-miR-669n, mmu-let-7a-5p, mmu-miR-1199-5p, mmu-miR-206-3p, mmu-miR-541-5p, mmu-miR-1b-5p, mmu-let-7e-5p, mmu-miR-432, mmu-miR-29b-2-5p, mmu-miR-1187, mmu-miR-362-5p, mmu-miR-142a-3p, mmu-miR-137-3p, mmu-miR-290a-5p, mmu-miR-216b-5p, mmu-miR-106a-5p, mmu-miR-98-5p, mmu-miR-1961, mmu-miR-34b-5p, mmu-miR-130a-3p, mmu-miR-23a-5p, mmu-let-7i-5p, mmu-miR-374b-5p, mmu-miR-3105-3p, mmu-miR-1930-5p,
mmu-miR-3967, mmu-miR-212-5p, mmu-miR-3087-3p, mmu-miR-152-3p, mmu-miR-467a-5p, mmu-miR-338-5p, mmu-miR-669m-5p, mmu-miR-762, mmu-miR-339-5p, mmu-miR-335-3p, mmu-miR-466a-3p, mmu-miR-380-3p, mmu-miR-5128, mmu-miR-494-3p, mmu-miR-713, mmu-miR-1896, mmu-miR-539-3p, mmu-miR-298-5p, mmu-miR-540-5p, mmu-miR-3074-5p, mmu-miR-136-5p, mmu-miR-150-5p, mmu-miR-694, mmu-miR-3083-5p, mmu-miR-302a-3p,
mmu-miR-409-5p, mmu-miR-199a-3p, mmu-miR-451a, mmu-miR-3473c, mmu-miR-142a-5p, mmu-miR-155-5p, mmu-miR-19a-3p, mmu-miR-200c-3p, mmu-miR-24-3p, mmu-miR-204-5p, mmu-miR-5125, mmu-miR-211-5p, mmu-miR-1912-3p, mmu-miR-2136, mmu-miR-34a-5p, mmu-miR-410-3p, mmu-miR-741-3p, mmu-miR-17-3p, mmu-miR-101b-3p, mmu-miR-7a-5p, mmu-miR-146a-3p, mmu-miR-10a-5p, mmu-miR-687, mmu-miR-466d-5p, mmu-miR-362-3p,
mmu-miR-5121, mmu-miR-466d-3p, mmu-miR-452-3p, mmu-miR-34b-3p, mmu-miR-5123, mmu-miR-1224-5p, mmu-miR-449a-5p, mmu-miR-669d-5p, mmu-miR-330-5p, mmu-miR-499-5p, mmu-miR-124-3p, mmu-miR-103-3p, mmu-miR-5100, mmu-miR-466k, mmu-miR-669b-5p, mmu-miR-297b-5p, mmu-miR-679-5p, mmu-miR-1971, mmu-miR-223-3p, mmu-miR-497a-5p, mmu-miR-883a-5p, mmu-miR-1903, mmu-miR-344e-3p, mmu-miR-126a-5p, mmu-miR-181b-5p,
mmu-miR-758-3p, mmu-miR-3082-5p, mmu-miR-3092-3p, mmu-miR-3089-5p, mmu-miR-381-3p, mmu-miR-692, mmu-miR-3471, mmu-miR-804, mmu-miR-210-3p, mmu-miR-1949, mmu-miR-466f-3p, mmu-let-7b-5p, mmu-miR-199b-3p, mmu-miR-144-3p, mmu-let-7f-5p, mmu-miR-297c-5p, mmu-miR-202-3p, mmu-miR-1904, mmu-miR-346-5p, mmu-miR-873a-5p, mmu-miR-205-5p, mmu-miR-202-5p, mmu-miR-15a-5p, mmu-miR-290a-3p, mmu-miR-669m-3p,
mmu-miR-199a-5p, mmu-miR-297a-5p, mmu-miR-488-3p, mmu-miR-654-3p, mmu-miR-217-5p, mmu-miR-145a-5p, mmu-miR-696, mmu-miR-466f-5p, mmu-miR-148a-3p, mmu-miR-466e-3p, mmu-miR-203-3p, mmu-miR-31-5p, mmu-miR-1960, mmu-miR-875-3p, mmu-miR-466n-3p, mmu-miR-344-3p, mmu-miR-15b-5p, mmu-miR-128-3p, mmu-miR-568, mmu-miR-709, mmu-miR-3106-5p, mmu-miR-16-5p, mmu-miR-29a-3p, mmu-miR-466m-5p, mmu-miR-1a-3p,
mmu-miR-126a-3p, mmu-miR-200b-3p, mmu-let-7g-5p, mmu-miR-1894-5p, mmu-miR-129-5p, mmu-miR-325-3p, mmu-miR-10b-5p, mmu-miR-466n-5p, mmu-miR-26a-5p, mmu-miR-3065-5p, mmu-miR-1190, mmu-miR-471-3p, mmu-miR-3110-5p, mmu-miR-1906, mmu-miR-7b-5p, mmu-miR-693-3p, mmu-miR-486a-5p, mmu-miR-3085-3p, mmu-miR-466i-3p, mmu-miR-3572-3p, mmu-miR-146a-5p, mmu-miR-467g, mmu-miR-320-3p, mmu-miR-669a-3p, mmu-miR-19b-3p,
mmu-miR-466j, mmu-miR-703, mmu-miR-466p-3p, mmu-miR-369-3p, mmu-miR-141-5p, mmu-miR-322-5p, mmu-miR-216a-5p, mmu-miR-26a-1-3p, mmu-miR-539-5p, mmu-miR-22-3p, mmu-miR-149-5p, mmu-miR-760-3p, mmu-miR-292a-5p, mmu-miR-324-3p, mmu-miR-1907, mmu-miR-3968, mmu-miR-706, mmu-miR-363-5p, mmu-miR-376c-3p, mmu-miR-466e-5p, mmu-miR-582-5p, mmu-miR-129-1-3p, mmu-miR-511-3p, mmu-miR-337-3p, mmu-miR-190a-5p,
mmu-miR-292a-3p, mmu-miR-344d-3p, mmu-miR-343, mmu-miR-546, mmu-miR-148b-3p, mmu-miR-342-3p, mmu-miR-761, mmu-miR-3473a, mmu-miR-122-5p, mmu-miR-466c-3p, mmu-miR-365-3p, mmu-miR-466h-5p, mmu-miR-681, mmu-miR-302d-3p, mmu-miR-1195, mmu-miR-3064-5p, mmu-miR-207, mmu-miR-143-5p, mmu-miR-21a-5p, mmu-miR-181a-5p, mmu-miR-26b-5p, mmu-miR-3062-5p, mmu-miR-214-3p, mmu-miR-129-2-3p
